CD8 T cells, Esophagus
Homo sapiens, singleCellBase

Papers: Immune suppressive landscape in the Human esophageal squamous cell carcinoma microenvironment
Tissue: Esophagus

Markers, PMID 33293583 (2):
- GZMB (granzyme B)
- IFNG (interferon gamma)
